microRNA set: Myelin Sheath
Species: Rattus norvegicus
Database: miEAA, miRWalk Organs mature

microRNAs (2):
- rno-miR-29a-3p
- rno-miR-9a-5p
